# P11.ppaa

Organism: Caenorhabditis elegans
Source: Alliance of Genome Resources curated wild-type expression

Hypodermis associated with hook sensillum of male, contains nucleus P11.ppaa

Genes expressed here (2):
- cog-1 (Homeobox domain-containing protein): (Nematoda Life Stage, in situ reporter) PMID:12482710
- mab-5 (Homeobox protein mab-5): (Nematoda Life Stage, immunohistochemistry) PMID:8103754

Identifier: WBbt:0004374
Parent terms: is a hook hypodermal cell
